Gene list: PMC4924856-pone.0157768.s010.xls-48h Vs 0H Up 0 6-Gene Symbol
Species: Homo sapiens
Database: Enrichr library Rummagene signatures
Study: PMC4924856
Set type: gene sets mined from supplementary tables of open-access papers
Resource: https://rummagene.com/

Labelled up (506):
KCNMA1, UBE2J2, CEBPB, IFT81, ARL15, RAVER2, ITGB3, PLA2G15, ATF3, FKBP1B, DDX17, CENPC, TRMT5, RIBC2, TTC33, ZNF622, DHFR, CCDC91, COTL1, PPM1F, NPY, TCF12, PLEK2, MRPS35, P2RY6,
GPR22, DNAH9, KHDRBS2, LRRN3, PARP14, FGF18, SYT1, GGT3P, RANBP2, DHFR2, CHST8, DECR1, PARP9, FANCG, B4GALT1, FUNDC2, MT1X, FAP, DHX8, ATP11B, COQ3, BMP6, GALNS, UTP15, CDC37L1,
NFKBIA, PIGQ, SERPINE2, ANXA2P2, GPR137C, INCENP, ZBTB8A, WNT16, UBE4B, SPCS1, TM2D2, HSPH1, SYNGR3, UBAP2, MRPS18C, TAF1, AURKA, CCDC73, PLCH2, UMODL1, ZMAT5, SCN8A, TNNC1, EPC1, KMT5B,
USP15, USP18, CMTM4, DYDC1, PRRX1, CDC42EP3, UBE2T, RTN4R, BNIP2, GMDS, NDUFAF2, TTF2, DCUN1D3, ERBB4, SNRPF, MDN1, LONP1, TOP2A, KCNJ2, PTPRR, SLBP, STAC, SREK1, SLC4A1AP, RSPH1,
ANK3, PCSK5, DDX24, DDX47, MED31, SPATA17, GRAMD2B, HES6, CEP290, LTK, XKR7, COQ6, TRIM36, GABARAPL1, FXN, GRIA2, SCN9A, FBXL13, TC2N, AADAC, ANKIB1, CMBL, PCYT1B, PNPLA8, POLR1B,
MYT1L, DNTTIP2, HSPA1A, ACAD9, PCM1, TKT, GDAP1L1, GRID2, RSRC1, NEGR1, RIDA, EGR1, TNPO1, ATP4B, SORCS2, CALB2, CENPU, SH3BGR, DCTD, RO60, XPC, BTBD8, SMAD5, NSF, MYBL1,
GGT1, PRPSAP1, CXCR4, RGS9, SETD7, KLF10, FOXP1, INTS8, UBR1, WNT5A, MSH3, TPBG, SNRPC, OPN5, LMNB1, TFAP2A, PRKDC, PLCB4, KTN1, METTL15, SLC1A6, DLK1, CCL20, RAD50, CAST,
PCDH15, HERC1, TUBB6, DCLK1, HSF2, GAK, BAG3, ST7L, GGTLC1, CABLES2, AFG1L, NR1H4, DNAJC24, GKAP1, ZFR, ZMYM3, NRBP1, CERS3, GNA13, THBS2, KCNAB1, MGAT3, POLB, HERC4, CCNA1,
RIOK2, NME5, ADCYAP1R1, CPNE8, SCLT1, UGCG, PTAR1, SPRY1, PCBP2, KRT20, MAP6, OPN4, NOM1, SLC16A8, CASP3, CHD1, CD83, CKAP2, ZNF106, MYO1E, ATPAF1, MYOF, ASPH, VPS26B, CEP152,
TEX2, WIF1, BCAR1, PTBP3, ATAD3B, SRFBP1, SCFD2, ATAD2, RRM2, PTGFR, RAD51B, MOB1B, PLAU, F2RL2, LZTFL1, FEM1C, FAT2, PPP2CA, VWA5A, NR2C2, SACS, MYOT, PCBD1, PDCD2, PA2G4,
ZNF513, TENM2, NXN, LYAR, GGTLC3, CALCRL, TAB3, CHCHD7, ICE2, THOC2, UTP11, MYBBP1A, MMP16, PLB1, ENPP7, DDI2, SNAPC5, CENATAC, PUS1, MLF1, YTHDC2, TEX9, SPAG6, NUAK2, ITIH5,
ENO2, NSD3, CWF19L2, ARFGAP3, DNAAF5, SLC35F2, PARP12, HTR2C, SBNO2, DNAAF4, CCDC77, HBEGF, IVNS1ABP, TIAM2, KLF13, MYNN, KCNH7, SART3, LPIN2, FNBP1L, DTX3L, ZCCHC2, ODC1, ASPHD2, IRF1,
SEMA3C, TOP3B, HMGA2, SLMAP, DNAJA3, BARX2, VIP, CFAP251, POLD3, TNNC2, CCND3, MT2A, IGSF11, ZMYM4, GCHFR, ABTB3, TPH2, EIF3E, NLN, CDH13, GABARAPL3, REV3L, AHCTF1, SLC37A2, SECISBP2,
HAL, STK32C, AMPH, SNRPA1, BDNF, ATAD3A, TAF1L, PM20D2, SORBS2, HHIP, JCHAIN, HIVEP2, GGT2P, CHIC2, CENPF, MRPL50, YPEL1, DRC7, CIAPIN1, DZIP1, NEB, PRKAR1B, BLOC1S6, ENTPD3, ABHD2,
INPP5F, TLNRD1, BRCA1, UPF2, PCGF5, DGCR8, GADD45G, TOPBP1, KTI12, PALS1, POSTN, PPAT, SESN3, USP41P, ERCC6, RAB31, LAPTM5, MIX23, MFHAS1, E2F1, SVOPL, MAF, APPL2, DDX27, RALB,
PHLDA2, WNT8A, CNTN3, VIM, CCN1, FGF13, UBQLN1, NPTX2, KDM1A, TESC, BMP4, CRYAB, WDR76, STK25, TCERG1L, IRF7, MORC3, PACRG, LCAT, ARL13B, KIF18A, THYN1, CAVIN1, ANXA13, HMGB2,
RTN1, LTC4S, RAB21, HPRT1, NDUFAF5, CHGA, MAP1B, DLGAP5, AMBP, ERC1, TULP3, SUMO1, SCAMP4, TMEM131, GNAT3, CPZ, ZNF385B, GRK6, RGS7, ATAD3C, MLLT3, DARS1, RTEL1, ARHGAP29, SLC22A3,
NIN, CD109, WNK1, LYST, MLH1, IL20RA, ANTXR2, NPRL3, SH3BGRL2, RHOBTB1, SNX16, GGTLC2, DUSP29, SLC3A1, KCNIP4, TGFBR3, WDR37, TNFRSF13B, DRC11, LRRC42, ERICH1, DNALI1, OASL, ARRDC3, TFB2M,
WDR12, ANKS1B, TRIT1, CDC5L, FGF3, MPHOSPH10, PTN, CD44, EYA4, RPN2, FOXN4, F2RL1, REXO1, METTL15P1, STN1, PFDN1, NRXN1, XRCC4, SUCNR1, ANXA2, RALYL, MRPS27, EIF2AK2, ARHGAP24, TMC2,
NRBP2, RPL24, PYCR2, CWC27, THADA, FXR1, THUMPD1, KCNF1, TDRD1, ETNK1, KIF15, IL22RA1, LRP11, NEFM, EVL, PLEKHH2, CERS4, RHOQ, NEK9, DYNLT2, BRSK2, CEP78, TEKT4, ZNF384, JAKMIP2,
TMCC2, CMTM6, DACT2, SRP54, SHQ1, BBS9
